Organism: Homo sapiens
Source: miEAA, NPInter precursor

microRNAs (1):
- hsa-mir-181d

microRNA set: DACT3-AS1
